Organism: Saccharomyces cerevisiae
Source: YeastEnrichr library PPI Hubs BioGRID 2018
Set type: interaction partners of the named gene

Genes (296):
AAT2, ACL4, ADH1, ADH6, AHA1, AHP1, ALD6, APL1, APL3, APM1, ARC1, ARO4, ATG20, BCP1, BEM2, BFR1, BFR2, BMH2, BMS1, BRE1, BRX1, BUR2, CAR1, CCR4, CDC14,
CDC19, CDC28, CDC33, CDC5, CHD1, CHP1, CIC1, CKA1, CKA2, CKS1, CMR2, CPR1, CSM1, CWP1, CYS3, DBP1, DBP10, DBP9, DEG1, DHH1, DNM1, DRS1, EBP2, ECM16, ECM32,
EGD1, EGD2, ELO3, ENO1, ENO2, ENP1, ERB1, ETT1, EXO84, FAP7, FPR3, FPR4, GAL11, GLC7, GND1, GRS1, GRX2, GRX3, GSF2, GSR1, GUK1, HAS1, HEF3, HEK2, HGH1,
HMO1, HMS2, HNT1, HRR25, HSP31, HTZ1, IDI1, IPP1, IST2, JIP5, KES1, KRE33, KRR1, KSP1, KTI11, LAP2, LEU1, LOC1, LRS4, LSB3, MAK11, MAK16, MAK21, MAK5, MBA1,
MBF1, MHP1, MIS1, MPD1, MPP10, MRM1, MRT4, MSS116, MTQ1, MTW1, NAB2, NAT1, NCE103, NCP1, NIP7, NNR2, NOB1, NOC2, NOG1, NOP12, NOP13, NOP14, NOP2, NOP4, NOP56,
NOP7, NPT1, NSA1, NSL1, NTO1, NUG1, OLA1, PDB1, PET127, POL2, POL5, PPH22, PPZ1, PRP42, PSP2, PTH2, PUF6, PWP2, RBP95, RDL1, REG1, RFA1, RFC1, RFC3, RFC4,
RFC5, RGC1, RLI1, RLP7, RNQ1, ROK1, RPA12, RPA135, RPA34, RPA49, RPB8, RPC25, RPC40, RPF1, RPF2, RPG1, RPL10, RPL12B, RPL13A, RPL14B, RPL17B, RPL18B, RPL19B, RPL20A, RPL21A,
RPL25, RPL26B, RPL27A, RPL28, RPL29, RPL2A, RPL3, RPL32, RPL34A, RPL35B, RPL36A, RPL43B, RPL4A, RPL6B, RPL8A, RPL9A, RPN11, RPO31, RPP0, RPP2B, RPS0A, RPS10B, RPS11B, RPS13, RPS14A,
RPS15, RPS16B, RPS17B, RPS18A, RPS19B, RPS1A, RPS20, RPS24A, RPS25A, RPS3, RPS4B, RPS5, RPS6B, RPS7A, RPS7B, RPS8A, RPS9B, RRP1, RRP12, RRP14, RRP3, RRP5, RRS1, RSC6, RSP5,
RTF1, RTS1, SAM2, SAS10, SEN1, SER2, SHB17, SHM2, SIS1, SKA1, SKI6, SLF1, SLM1, SMB1, SMT3, SNP1, SPB1, SPB4, SPC19, SPN1, SPT16, SQT1, SRO9, SRP14, SRP21,
SRP40, SRP68, SRP72, SRS2, SSA1, SSA2, SSB1, SSB2, SSD1, SSF1, STM1, SUA7, SUV3, TAD1, TCB1, TDH2, TDH3, TEF2, THI20, TIF4632, TIF5, TIF6, TMA19, TOP2, TPD3,
TRA1, TRM112, TRM82, UBA1, UBA4, UBP3, URB1, UTP10, UTP15, UTP21, UTP22, UTP6, VIP1, VMA2, XRN1, YDL085C-A, YDR210C-D, YER134C, YHC1, YLR419W, YTM1

Gene list: ULP2
